# sporulation: increased

Organism: Saccharomyces cerevisiae S288C
Source: Saccharomyces Genome Database phenotype annotations

The formation of ascospores, which are the products of meiosis.

Genes whose perturbation gives this phenotype (4):
- SLD2 (Sld2p): null, heterozygous diploid PMID:38844751
- VTS1 (Vts1p): null, homozygous diploid PMID:31757756
- DBF4 (protein serine/threonine kinase activating protein DBF4): null, heterozygous diploid PMID:38844751
- CDC6 (AAA family ATPase CDC6): null, heterozygous diploid PMID:38844751

Further genes annotated to more specific terms (1):
- SNF3 (glucose sensor)

Child terms with annotated genes: sporulation: increased (glucose) (1)
